Adult Diffuse Astrocytoma
Homo sapiens, DisGeNET, all sources

UMLS: C1332200
Class: Neoplastic Process

Score 0.1 to 0.3 (1):
- IDH1 (isocitrate dehydrogenase (NADP(+)) 1)

Score below 0.1, mostly text-mined (20):
- IDH2 (isocitrate dehydrogenase (NADP(+)) 2)
- TP53 (tumor protein p53)
- MGMT (O-6-methylguanine-DNA methyltransferase)
- MYBL1 (MYB proto-oncogene like 1)
- ATP2A2 (ATPase sarcoplasmic/endoplasmic reticulum Ca2+ transporting 2)
- BRAF (B-Raf proto-oncogene, serine/threonine kinase)
- CDKN2A (cyclin dependent kinase inhibitor 2A)
- CDKN2B (cyclin dependent kinase inhibitor 2B)
- FABP7 (fatty acid binding protein 7)
- CXCR3 (C-X-C motif chemokine receptor 3)
- IGFBP2 (insulin like growth factor binding protein 2)
- IGFBP5 (insulin like growth factor binding protein 5)
- CXCL10 (C-X-C motif chemokine ligand 10)
- REST (RE1 silencing transcription factor)
- SOX2 (SRY-box transcription factor 2)
- SYN1 (synapsin I)
- SYP (synaptophysin)
- HMGA2 (high mobility group AT-hook 2)
- RCOR1 (REST corepressor 1)
- MLH3 (mutL homolog 3)
